Phenotype: White hair
Species: Homo sapiens
Database: Human Phenotype Ontology gene annotations
Description: Hypopigmented hair that appears white.
Identifier: HP:0011364
Parent terms: is a Generalized hypopigmentation of hair

Genes with this phenotype in their diseases (24):
- ACD (ACD shelterin complex subunit and telomerase recruitment factor): Dyskeratosis congenita (ORPHA:1775, occasional)
- CTC1 (CST telomere replication complex component 1): Dyskeratosis congenita (ORPHA:1775, occasional)
- DKC1 (dyskerin pseudouridine synthase 1): Dyskeratosis congenita (ORPHA:1775, occasional)
- GNPTAB (N-acetylglucosamine-1-phosphate transferase subunits alpha and beta): Mucolipidosis type II (ORPHA:576, occasional)
- KITLG (KIT ligand): Waardenburg syndrome 2F (OMIM:619947, 3/7)
- MC1R (melanocortin 1 receptor): Oculocutaneous albinism type 2 (ORPHA:79432, frequent)
- MYO5A (myosin VA): Griscelli syndrome type 1 (ORPHA:79476, very frequent)
- NHP2 (NHP2 ribonucleoprotein): Dyskeratosis congenita (ORPHA:1775, occasional)
- NOP10 (NOP10 ribonucleoprotein): Dyskeratosis congenita (ORPHA:1775, occasional)
- NPM1 (nucleophosmin 1): Dyskeratosis congenita (ORPHA:1775, occasional)
- OCA2 (OCA2 melanosomal transmembrane protein): Oculocutaneous albinism type 2 (ORPHA:79432, frequent)
- PADI3 (peptidyl arginine deiminase 3): Uncombable hair syndrome (ORPHA:1410, very frequent)
- PARN (poly(A)-specific ribonuclease): Dyskeratosis congenita (ORPHA:1775, occasional)
- PAX3 (paired box 3): Waardenburg syndrome type 1 (ORPHA:894, very frequent); Waardenburg syndrome type 3 (ORPHA:896, frequent)
- RTEL1 (regulator of telomere elongation helicase 1): Dyskeratosis congenita (ORPHA:1775, occasional)
- SLC45A2 (solute carrier family 45 member 2): Oculocutaneous albinism type 4 (ORPHA:79435, frequent)
- TERC (telomerase RNA component): Dyskeratosis congenita (ORPHA:1775, occasional)
- TERT (telomerase reverse transcriptase): Dyskeratosis congenita (ORPHA:1775, occasional)
- TGM3 (transglutaminase 3): Uncombable hair syndrome (ORPHA:1410, very frequent)
- TINF2 (TERF1 interacting nuclear factor 2): Dyskeratosis congenita (ORPHA:1775, occasional)
- TYMS (thymidylate synthetase): Dyskeratosis congenita (ORPHA:1775, occasional)
- TYR (tyrosinase): oculocutaneous albinism type 1A (OMIM:203100)
- USB1 (U6 snRNA biogenesis phosphodiesterase 1): Dyskeratosis congenita (ORPHA:1775, occasional)
- WRAP53 (WD repeat containing antisense to TP53): Dyskeratosis congenita (ORPHA:1775, occasional)
